Pcnx4
Mus musculus, miEAA, miRTarBase mature

microRNAs (9):
- mmu-miR-297b-3p
- mmu-miR-466a-3p
- mmu-miR-466d-3p
- mmu-miR-466e-3p
- mmu-miR-466l-3p
- mmu-miR-466n-3p
- mmu-miR-467g
- mmu-miR-669f-3p
- mmu-miR-669m-3p
